# left lung lobar bronchus vascular element

Organism: Mus musculus
Source: Alliance of Genome Resources curated wild-type expression
Aspect: anatomical structure

Genes expressed here (1):
- Pecam1 (platelet/endothelial cell adhesion molecule 1): (TS20, immunohistochemistry) PMID:8937744

Identifier: EMAPA:17659
Parent terms: is a left lung vascular element; is a lobar bronchus vascular element; part of left lung lobar bronchus
